Rubinstein-Taybi syndrome
Homo sapiens, Rat Genome Database disease ontology annotations

A syndrome characterized by short stature, moderate to sever intellectual disability, distinctive facial features and broad thumbs and first toes.

Identifier: DOID:1933
Synonyms: broad thumb-hallux syndrome; broad thumbs and great toes, characteristic facies, and impaired intellectual development; broad thumbs and great toes, characteristic facies, and mental retardation; CREBBP-RELATED CONDITION; CREBBP-RELATED DISORDER; RSTS
Parent terms: is a autosomal dominant disease; is a chromosomal deletion syndrome; is a intellectual disability; is a dysostosis; is a Multiple Abnormalities; is a Craniofacial Abnormalities
Child terms with annotated genes: Rubinstein Taybi like Syndrome (3)
Evidence codes: EXP inferred from experiment; IAGP association of genotype and phenotype; ISO sequence orthology; ISS sequence or structural similarity

Genes annotated directly (10):
- ADCY9 (adenylate cyclase 9): IAGP from ClinVar PMID:15706485
- APOBEC3C (apolipoprotein B mRNA editing enzyme catalytic subunit 3C): IAGP from ClinVar PMID:28492532
- CREBBP (CREB binding lysine acetyltransferase): EXP from CTD; IAGP from ClinVar; IAGP from OMIM; 24 more
- EP300 (EP300 lysine acetyltransferase): EXP from CTD; IAGP from ClinVar; IAGP from OMIM; 11 more
- LOC126863158: IAGP from ClinVar PMID:25741868; IAGP from ClinVar PMID:28492532
- LOC130058357: IAGP from ClinVar PMID:18414213
- LOC130067530: IAGP from ClinVar PMID:28492532
- RBX1 (ring-box 1): IAGP from ClinVar PMID:28492532
- SRL (sarcalumenin): IAGP from ClinVar PMID:15706485
- UBALD1 (UBA like domain containing 1): IAGP from ClinVar PMID:18688873

Further genes annotated to more specific terms (3):
KMT2D, ASXL1, KMT2A
